Organism: Mus musculus
Source: miEAA, miRTarBase mature

microRNAs (4):
mmu-miR-377-3p, mmu-miR-181a-5p, mmu-miR-30e-5p, mmu-miR-342-3p

microRNA set: Lrp8
